Organism: Homo sapiens
Source: Enrichr library Orphanet Augmented 2021
Set type: genes associated with a disease
Resource: http://www.orphadata.org/

Genes (101):
- AP2S1 (adaptor related protein complex 2 subunit sigma 1)
- APRT (adenine phosphoribosyltransferase)
- ATP5ME (ATP synthase membrane subunit e)
- ATP5MF (ATP synthase membrane subunit f)
- ATP6V1F (ATPase H+ transporting V1 subunit F)
- ATRAID (all-trans retinoic acid induced differentiation factor)
- BCAP31 (B cell receptor associated protein 31)
- BLOC1S1 (biogenesis of lysosomal organelles complex 1 subunit 1)
- BOLA2B (bolA family member 2B)
- BRK1 (BRICK1 subunit of SCAR/WAVE actin nucleating complex)
- C11orf98 (chromosome 11 open reading frame 98)
- C19orf53 (chromosome 19 open reading frame 53)
- CCDC167 (coiled-coil domain containing 167)
- CHCHD1 (coiled-coil-helix-coiled-coil-helix domain containing 1)
- CHMP2A (charged multivesicular body protein 2A)
- CIAO2B (cytosolic iron-sulfur assembly component 2B)
- COPS9 (COP9 signalosome subunit 9)
- COX14 (cytochrome c oxidase assembly factor COX14)
- COX6B1 (cytochrome c oxidase subunit 6B1)
- COX8A (cytochrome c oxidase subunit 8A)
- DAD1 (defender against cell death 1)
- DDT (D-dopachrome tautomerase)
- DGUOK (deoxyguanosine kinase)
- DNPH1 (2'-deoxynucleoside 5'-phosphate N-hydrolase 1)
- DPM3 (dolichyl-phosphate mannosyltransferase subunit 3, regulatory)
- EDF1 (endothelial differentiation related factor 1)
- ELOB (elongin B)
- EMC6 (ER membrane protein complex subunit 6)
- FAM174C (family with sequence similarity 174 member C)
- GET3 (guided entry of tail-anchored proteins factor 3, ATPase)
- GNG5 (G protein subunit gamma 5)
- HAX1 (HCLS1 associated protein X-1)
- HIGD2A (HIG1 hypoxia inducible domain family member 2A)
- HINT2 (histidine triad nucleotide binding protein 2)
- HSD17B10 (hydroxysteroid 17-beta dehydrogenase 10)
- ITPA (inosine triphosphatase)
- JTB (jumping translocation breakpoint)
- LAGE3 (L antigen family member 3)
- LAMTOR1 (late endosomal/lysosomal adaptor, MAPK and MTOR activator 1)
- LAMTOR2 (late endosomal/lysosomal adaptor, MAPK and MTOR activator 2)
- LAMTOR4 (late endosomal/lysosomal adaptor, MAPK and MTOR activator 4)
- LMAN2 (lectin, mannose binding 2)
- LSM10 (LSM10, U7 small nuclear RNA associated)
- MIEN1 (migration and invasion enhancer 1)
- MRPL14 (mitochondrial ribosomal protein L14)
- MRPL24 (mitochondrial ribosomal protein L24)
- MRPL28 (mitochondrial ribosomal protein L28)
- MRPL36 (mitochondrial ribosomal protein L36)
- MRPL43 (mitochondrial ribosomal protein L43)
- MRPL53 (mitochondrial ribosomal protein L53)
- MRPL54 (mitochondrial ribosomal protein L54)
- MYDGF (myeloid derived growth factor)
- NDUFA1 (NADH:ubiquinone oxidoreductase subunit A1)
- NDUFA11 (NADH:ubiquinone oxidoreductase subunit A11)
- NDUFA13 (NADH:ubiquinone oxidoreductase subunit A13)
- NDUFA8 (NADH:ubiquinone oxidoreductase subunit A8)
- NDUFB10 (NADH:ubiquinone oxidoreductase subunit B10)
- NDUFB11 (NADH:ubiquinone oxidoreductase subunit B11)
- NDUFB3 (NADH:ubiquinone oxidoreductase subunit B3)
- NDUFB7 (NADH:ubiquinone oxidoreductase subunit B7)
- NDUFC1 (NADH:ubiquinone oxidoreductase subunit C1)
- NDUFS6 (NADH:ubiquinone oxidoreductase subunit S6)
- NOP10 (NOP10 ribonucleoprotein)
- OST4 (oligosaccharyltransferase complex subunit 4, non-catalytic)
- PMVK (phosphomevalonate kinase)
- POLR2G (RNA polymerase II subunit G)
- POLR2J (RNA polymerase II subunit J)
- POLR2L (RNA polymerase II, I and III subunit L)
- PPP1CA (protein phosphatase 1 catalytic subunit alpha)
- PSENEN (presenilin enhancer, gamma-secretase subunit)
- PSMB3 (proteasome 20S subunit beta 3)
- PSMB6 (proteasome 20S subunit beta 6)
- PTRHD1 (peptidyl-tRNA hydrolase domain containing 1)
- PYM1 (PYM1 exon junction complex associated factor)
- RFXANK (regulatory factor X associated ankyrin containing protein)
- RNF181 (ring finger protein 181)
- ROMO1 (reactive oxygen species modulator 1)
- RPP25L (ribonuclease P/MRP subunit p25 like)
- SCAMP3 (secretory carrier membrane protein 3)
- SEC61B (SEC61 translocon subunit beta)
- SERF2 (small EDRK-rich factor 2)
- SF3B5 (splicing factor 3b subunit 5)
- SNAPIN (SNAP associated protein)
- SSNA1 (SS nuclear autoantigen 1)
- SSR4 (signal sequence receptor subunit 4)
- SURF1 (SURF1 cytochrome c oxidase assembly factor)
- TEN1 (TEN1 subunit of CST complex)
- TIMM10 (translocase of inner mitochondrial membrane 10)
- TMEM208 (transmembrane protein 208)
- TMEM256 (transmembrane protein 256)
- TMEM258 (transmembrane protein 258)
- TOMM6 (translocase of outer mitochondrial membrane 6)
- TRAPPC1 (trafficking protein particle complex subunit 1)
- TRAPPC6A (trafficking protein particle complex subunit 6A)
- TRMT112 (tRNA methyltransferase activator subunit 11-2)
- UBL5 (ubiquitin like 5)
- UQCR10 (ubiquinol-cytochrome c reductase, complex III subunit X)
- UXT (ubiquitously expressed prefoldin like chaperone)
- VKORC1 (vitamin K epoxide reductase complex subunit 1)
- WDR83OS (WD repeat domain 83 opposite strand)
- ZDHHC12 (zDHHC palmitoyltransferase 12)

Set: Primary immunodeficiency syndrome due to LAMTOR2 deficiency ORPHA:90023
